Hydatidiform Mole, Partial
Homo sapiens, DisGeNET, all sources

UMLS: C0334529
Class: Neoplastic Process

Score 0.3 or more (2):
KHDC3L, NLRP7

Score 0.1 to 0.3 (3):
CDKN1C CORO1A H3P47

Score below 0.1, mostly text-mined (15):
TP53 CIB2 AFP BCL2 ERBB3 HLA-DRB1 INHA MLH1 MMP2 MSH2 HTRA1 PSMB9 PHLDA2 TWIST1 VEGFA
